# Focal cortical dysplasia of Taylor

Organism: Homo sapiens
Source: Enrichr library Rare Diseases AutoRIF ARCHS4 Predictions
Set type: genes associated with a disease
Resource: https://amp.pharm.mssm.edu/geneshot/

Genes (200):
ABR, CADM3, KIF5A, ARHGEF10L, AGAP3, SIRPA, NFASC, RGL1, CD276, ARHGAP35, PHLDB1, SLC22A17, KIF1A, SELENON, TP53INP2, SGSM2, TIMP2, C14orf132, CADM4, BRSK1, TNPO2, KIF1B, CDC42BPB, PKD1, CHMP4B,
ADGRB2, ARHGAP21, CNTNAP1, CORO2B, CD81, PLEKHM2, PLXNA1, GNAO1, FAM219A, VAT1, DENND5A, BSN, HCN2, DNAJC5, GRAMD1A, ARHGAP31, TOLLIP, ZC3H7B, MEGF8, DLG4, SEPTIN3, RUSC2, PPARD, ZMIZ1, GNB1,
SPSB1, B4GALNT4, PRRC2B, KIF3C, SRC, SH3PXD2B, LAMP1, SOCS3, PLAUR, KLC1, PFKFB3, MAPK8IP3, MAPRE3, PDZD4, MAP4, ATP1A3, ARHGEF17, SPTAN1, DNM1, DIRAS1, PACS2, PAFAH1B1, LMTK3, NFIX, CTIF,
RIPOR1, NRXN2, PPP2R5B, BAALC, ICAM1, SPAG9, SREBF2, THRA, PCDHGC3, NCAM1, GRINA, SCARB2, DAB2IP, NCS1, GPC1, CLSTN3, NDRG4, MAP1A, MRAS, LSS, RPS6KA2, MAPK8IP1, CALM3, LRP1, PLD3,
PLPPR2, DYNLL2, APP, SBF1, NDST1, ARHGEF11, SEZ6L2, MMP14, ARL8A, TAOK2, TMEM59L, YWHAG, GDI1, MLLT1, MAP3K10, STXBP1, SPHK1, IER3, GAA, ENO2, TMEM184B, WBP2, ATP9A, ATN1, STMN3,
NRP2, DNAJB2, MMP19, MTCL2, TMEM63B, MAFG, ZCCHC24, GABBR1, OLFM2, NACC2, SPTBN4, ATP6V0C, DCTN1, CLIP2, AMPD3, SNN, ATXN7L3, CELF3, TFE3, AGAP1, SCAF1, ABCA2, B3GAT1, BCL2L2, TOM1L2,
APBB1, MAPKAPK2, FAM168B, MRC2, SEPTIN5, RTN4, DYNC1H1, SCD5, ADGRL1, PSAP, MAP7D1, CIC, NYAP1, RIMS3, ACAP3, ARHGEF2, SCRN1, MINK1, ADD1, IDS, NCDN, PTPRS, DKK3, NCOR2, NISCH,
KLC2, RAB6B, APLP1, EPB41L1, DVL3, MTSS2, NSG2, GAS7, ATP6V0A1, CLIP3, DAGLA, NLGN2, NDFIP1, FAM168A, FAM131B, MYO5A, RTL8C, RALGDS, TTYH3, PIP5K1C, SKI, KCNQ2, EPB41L3, SYT11, FAM20C
